# lipid antigen binding

Organism: Canis lupus familiaris
Source: Gene Ontology annotations
Aspect: molecular function
Evidence codes: IBA biological aspect of ancestor

Binding to a lipid antigen.

Genes annotated directly (1):
- PSAP (prosaposin): enables, IBA

Further genes annotated to more specific terms (3):
- CD1A8 (CD1a8 protein)
- CD1D (CD1d molecule)
- CD1B (CD1b molecule)

Identifier: GO:0030882
Parent terms: is a antigen binding; is a lipid binding
Child terms with annotated genes: endogenous lipid antigen binding (3); exogenous lipid antigen binding (3)
